# ALPRAZOLAM

Organism: Homo sapiens
Source: Probes & Drugs

Targets (25):
- GABRA3 (gamma-aminobutyric acid type A receptor subunit alpha3): positive allosteric modulator; biochemical pActivity 8.48; drug target
- PTAFR (platelet activating factor receptor): biochemical pActivity 5.58
- RORC (RAR related orphan receptor C): biochemical pActivity 5.65
- GABRB2 (gamma-aminobutyric acid type A receptor subunit beta2): positive allosteric modulator; biochemical pActivity 8.48; drug target
- GABRA6 (gamma-aminobutyric acid type A receptor subunit alpha6): positive allosteric modulator; biochemical pActivity 8.48; drug target
- GABRA4 (gamma-aminobutyric acid type A receptor subunit alpha4): positive allosteric modulator; biochemical pActivity 8.48; drug target
- TSPO (translocator protein): agonist
- GABRA1 (gamma-aminobutyric acid type A receptor subunit alpha1): allosteric modulator; biochemical pActivity 7.43
- GABRP (gamma-aminobutyric acid type A receptor subunit pi): positive allosteric modulator; biochemical pActivity 8.48; drug target
- GABRG1 (gamma-aminobutyric acid type A receptor subunit gamma1): positive allosteric modulator; biochemical pActivity 8.48; drug target
- GABRB3 (gamma-aminobutyric acid type A receptor subunit beta3): positive allosteric modulator; biochemical pActivity 8.48; drug target
- GABRA2 (gamma-aminobutyric acid type A receptor subunit alpha2): positive allosteric modulator; biochemical pActivity 8.48; drug target
- GABRG3 (gamma-aminobutyric acid type A receptor subunit gamma3): positive allosteric modulator; biochemical pActivity 8.48; drug target
- GABRA5 (gamma-aminobutyric acid type A receptor subunit alpha5): positive allosteric modulator; biochemical pActivity 8.48; drug target
- GABRG2 (gamma-aminobutyric acid type A receptor subunit gamma2): positive allosteric modulator; biochemical pActivity 8.48; drug target
- GABRD (gamma-aminobutyric acid type A receptor subunit delta): positive allosteric modulator; biochemical pActivity 8.48; drug target
- OPRK1 (opioid receptor kappa 1): biochemical pActivity 5.13
- GABRQ (gamma-aminobutyric acid type A receptor subunit theta): positive allosteric modulator; biochemical pActivity 8.48; drug target
- GABRB1 (gamma-aminobutyric acid type A receptor subunit beta1): positive allosteric modulator; biochemical pActivity 8.48; drug target
- BRD4 (bromodomain containing 4): biochemical pActivity 5.61
- HPGD (15-hydroxyprostaglandin dehydrogenase): biochemical pActivity 4.8
- LMNA (lamin A/C): biochemical pActivity 7.9
- CCKAR (cholecystokinin A receptor): biochemical pActivity 4.19
- GABRE (gamma-aminobutyric acid type A receptor subunit epsilon): positive allosteric modulator; biochemical pActivity 8.48; drug target
- CNR1 (cannabinoid receptor 1): biochemical pActivity 5.48
